Organism: Gallus gallus
Source: Gene Ontology annotations
Aspect: molecular function
Evidence codes: EXP inferred from experiment; IEA electronic annotation

Genes annotated directly (1):
- DTD2: enables, EXP PMID:29410408; IEA

GO term: Gly-tRNA(Ala) deacylase activity
Catalysis of the reaction: glycyl-tRNA(Ala) + H2O = tRNA(Ala) + glycine + H+.
Identifier: GO:0106026
Parent terms: is a aminoacyl-tRNA deacylase activity
